microRNA set: protein localization to vacuole (GO:0072665)
Species: Homo sapiens
Database: miEAA, GO Annotations indirect mature

microRNAs (1):
hsa-miR-124-3p
